Organism: Homo sapiens
Source: Harmonizome dataset CORUM Protein Complexes
Set type: protein complex
Association: protein-protein complex associations from curated complexes
Measurement: association by literature curation

Genes (8):
BACH1, TGFBI, MXI1, PSMC3, ERCC3, GJB6, SMAD9, KLF10

Gene set: BP-SMAD complex
Link: http://mips.helmholtz-muenchen.de/genre/proj/corum/complexdetails.html?id=443
